Set: TACC1
Species: Homo sapiens
Database: Enrichr library BioPlex 2017
Set type: proteins that physically interact with the named protein or belong to its complex
Resource: http://bioplex.hms.harvard.edu/

Genes (12):
POC1B, BTRC, DTNBP1, STX5, FBXW11, TACC2, KNSTRN, RPN2, RNF41, VAPA, VAPB, STAT2
